Organism: Danio rerio
Source: Alliance of Genome Resources disease annotations
Evidence codes: IEA electronic annotation

Associated genes (1):
- best1 (bestrophin 1): implicated via orthology, IEA based on BEST1 (Hsa), Best1 (Mmu)

Disease: bestrophinopathy
A macular degeneration that is characterized by central vision loss, an absent electrooculogram light rise and a reduced electroretinogram, has material basis in autosomal recessive inheritance of homozygous or compound heterozygous mutation in the BEST1 gene on chromosome 11q12.
Identifier: DOID:0050662
Synonyms: ARB; autosomal recessive bestrophinopathy
Parent terms: is a macular degeneration; is a retinal disease; is a Hereditary Eye Diseases
